# PMC6987220-41467 2020 14312 MOESM5 ESM.xlsx-P53 Spheres-10 Names TP53

Organism: Homo sapiens
Source: Enrichr library Rummagene transcription factors
Set type: gene sets mined from supplementary tables of open-access papers
Resource: https://rummagene.com/

Genes (360):
EMP3 NDUFA10 PRR13 S100A13 UXT HSPA4 ARL2 TUBB4B IDH3B NDUFA9 GDI2 VPS28 PSMD14 VCP MORF4L2 CHMP5 TCEAL8 MOB4 WDR54 S100A10 MGST2 BIRC5 MRFAP1 ECHS1 SLC16A3
EBP FKBP4 PDHA1 ATP1B3 POLR2G DRAP1 GRPEL1 GSTM3 NDUFC2-KCTD14 IMP4 RAB1A MTCH2 BGN PSAP EIF4A3 UROD TRAPPC4 MRPL13 PSMA3 SLC2A1 SF3B5 LDHA IER2 NUDT5 SLC25A11
MYL12A COX16 SPCS1 OLA1 SRP68 MRPL55 IDH1 BIN1 RNH1 ANXA5 UCHL1 SNRPB2 CRABP2 TAGLN2 PPP4C NDUFV3 PSME2 TMEM256 PSMC3 PSMA1 PFDN4 LSM3 TMEM69 ARF4 TUBG1
PSMB2 TRIP6 PYHIN1 NDUFS2 PFN2 LSM2 PMPCA PCNA S100A11 UBE2C IMPDH2 ITGB3BP HDAC2 MACROH2A2 ATIC CISD1 TPM2 NDUFB6 HSPB1 APOE KPNA2 SSB DDX39A CCNB2 BTF3L4
CDC37 CYBA CRABP1 CSNK2B MLLT11 UBE2L5 EXOSC7 SPATC1L PA2G4 PSMB6 SNRNP40 PSMA4 REXO2 GSTO1 BZW1 CCT8 MAD2L1 CSE1L RNF181 SKP1 WDR18 TOMM40 TFPI SPCS2 MGST3
DLX2 DLX5 EIF1AY TIMM17B PAICS CDC42 UBE2E3 ANXA2 S100A4 IGF2 FKBP3 PSMA5 PSMC4 MDH1 ATG4B BEX2 NDUFA12 MXRA8 NDUFB3 FKBP10 ILF2 HNRNPH1 DCTPP1 GNAI3 DPY30
NUDC RPF2 MGST1 SNRPA1 ACTR1A NDUFC2 KRT8 SAMM50 PCOLCE ACOT7 MMADHC GSN TALDO1 HARS1 FSCN1 OLFML3 MYL9 TXNDC9 MTX1 SNRPC EIF4A2 CENPW FHL3 PSMC1 EIF1AX
EGFL7 DPCD LGALS1 PLK1 XRCC6 MAGED2 CSTF3 ISYNA1 SNRPD3 DNAJC8 PSMD7 MAGED1 IFITM2 PRMT1 EMC6 AURKB SERPINH1 CNIH4 MRPL44 ATP6V0B MRPS9 VDAC1 CHCHD1 DCUN1D5 TMEM98
PSMD2 SUPT4H1 SMS SSR3 TRAP1 DMAC1 CDK1 CTSC TSN ACOT13 CTPS1 DES RAB5C PDLIM4 CDCA4 IFITM3 WDR83OS RPS27L VRK1 MRPS6 PTTG1 ECH1 TCEAL9 CLDN11 MRPS2
NDUFA13 VPS29 ERI3 GALE SNRNP70 COPS6 EIF5A ARHGDIA NASP ELAVL1 MSMO1 TSLIG1 CAP1 PTBP1 ENO2 RAB34 TUBB2A COQ8A PSMB4 GABARAPL2 TUBA1C PRDX6 ESD PDHB CDC20
PHGDH DDX5 PGRMC1 ARC UQCC2 HAT1 NDUFA6 PPP1R7 SUCLG1 NDUFAF3 SCP2 MRTO4 LMNA VDAC3 ACADVL TXNIP TXNDC12 EIF5AL1 HADHB TMBIM6 CCT5 MLF2 GLO1 LYPLA2 FBLN1
NQO1 VKORC1 DDIT4 ATP6V1E1 MEST TIMP1 NDUFS4 PFDN2 PSMB3 HNRNPM PIN4 SNRPA COPS8 EIF6 MRPL22 MCM7 CCNB1 VPS25 PAIP2 TUBA1B PGK1 TMEM50A RUVBL2 FASTKD4 EMG1
RNASEH2A KIF22 HNRNPF TMSB15A STOML2 MED31 RUVBL1 UBE2T FDPS SKIC8 SPAG7 ANXA2P2 CAPZB GYPC PFKP RAB7A CNN2 AAMP PTTG3P STRA6 PSMD3 SAE1 CALM3 LRRC41 PTTG2
MRFAP1L1 UBC BEX1 PRMT5 MYL12B PSMD13 PRPS1 FDFT1 ITM2C ANXA1 NDUFA8 DAD1 FARSB CDC123 TUBB2B DEGS1 UBE2L3 OAZ2 HNRNPH3 POLR2H PLIN3 MNDA RRM2 NDUFAF4 EIF4E2
COPZ1 MRPL47 PPP2R1A CCT4 DARS1 CDC42SE1 DCPH1 ADH5 PDLIM7 RAB11A

Study: PMC6987220
